# GOBP_CAMP_METABOLIC_PROCESS

Organism: Mus musculus
Source: MSigDB 2026.2.Mm, GO biological process

cAMP metabolic process

Members (31):
- Adcy1 (adenylate cyclase 1)
- Adcy10 (adenylate cyclase 10)
- Adcy2 (adenylate cyclase 2)
- Adcy3 (adenylate cyclase 3)
- Adcy4 (adenylate cyclase 4)
- Adcy5 (adenylate cyclase 5)
- Adcy6 (adenylate cyclase 6)
- Adcy7 (adenylate cyclase 7)
- Adcy8 (adenylate cyclase 8)
- Adcy9 (adenylate cyclase 9)
- Adcyap1 (adenylate cyclase activating polypeptide 1)
- Adcyap1r1 (adenylate cyclase activating polypeptide 1 receptor 1)
- Cacnb4 (calcium channel, voltage-dependent, beta 4 subunit)
- Cartpt (CART prepropeptide)
- Epha2 (Eph receptor A2)
- Gm45837
- Hrh3 (histamine receptor H3)
- Ntsr1 (neurotensin receptor 1)
- Pde10a (phosphodiesterase 10A)
- Pde4a (phosphodiesterase 4A, cAMP specific)
- Pde4b (phosphodiesterase 4B, cAMP specific)
- Pde4c (phosphodiesterase 4C, cAMP specific)
- Pde4d (phosphodiesterase 4D, cAMP specific)
- Pde7a (phosphodiesterase 7A)
- Pde7b (phosphodiesterase 7B)
- Pde8a (phosphodiesterase 8A)
- Pde8b (phosphodiesterase 8B)
- Ptger2 (prostaglandin E receptor 2 (subtype EP2))
- Ptger3 (prostaglandin E receptor 3 (subtype EP3))
- Ptger4 (prostaglandin E receptor 4 (subtype EP4))
- Pth2 (parathyroid hormone 2)

Exact source: GO:0046058
